Organism: Caenorhabditis elegans
Source: WormEnrichr library GO Biological Process AutoRIF
Set type: genes linked to the term through PubMed papers that mention both

Genes (73):
- daf-1 (Cell surface receptor daf-1)
- str-3 (Serpentine receptor class r-10)
- daf-3 (Smad protein daf-3)
- oga-1 (protein O-GlcNAcase)
- daf-22 (Non-specific lipid-transfer protein-like 2)
- daf-7 (Dauer larva development regulatory growth factor daf-7)
- age-1 (Phosphatidylinositol 3-kinase age-1)
- egl-4 (cGMP-dependent protein kinase;cGMP-dependent protein kinase egl-4)
- dre-1 (F-box domain-containing protein;F-box protein dre-1)
- snf-1 (Sodium: Neurotransmitter symporter Family)
- ooc-5 (Torsin-like protein)
- daf-2 (Insulin-like receptor subunit beta;Protein kinase domain-containing protein;receptor protein-tyrosine kinase)
- srbc-64 (Serpentine Receptor, class BC (Class B-like))
- rop-1 (RNA-binding protein RO60)
- gpa-3 (Guanine nucleotide-binding protein alpha-3 subunit)
- phg-1 (Growth arrest-specific protein 1 homolog)
- cmk-1 (Calcium/calmodulin-dependent protein kinase type 1)
- natc-1 (Protein MAK10 homolog)
- daf-31 (N-alpha-acetyltransferase daf-31)
- F46C5.9 (WD_REPEATS_REGION domain-containing protein)
- hda-4 (Histone deacetylase 4)
- nhr-49 (NR LBD domain-containing protein;Nuclear hormone receptor family member nhr-49)
- ncr-1 (NPC intracellular cholesterol transporter 1 homolog 1)
- ins-3 (putative insulin-like peptide beta-type 3)
- daf-4 (Cell surface receptor daf-4;Serine/threonine-protein kinase receptor;receptor protein serine/threonine kinase)
- gas-1 (putative NADH dehydrogenase)
- lon-1 (Protein lon-1;SCP domain-containing protein)
- zyg-12 (Zygote defective protein 12)
- daf-11 (Receptor-type guanylate cyclase daf-11;guanylate cyclase)
- ogt-1 (UDP-N-acetylglucosamine--peptide N-acetylglucosaminyltransferase;protein O-GlcNAc transferase)
- dbl-1 (Protein dbl-1)
- daf-10 (Intraflagellar transport protein 122 homolog)
- daf-14 (Smad-related protein daf-14)
- C07E3.9 (Phospholipase A2)
- sir-2.1 (NAD-dependent protein deacetylase sir-2.1)
- blmp-1 (B lymphocyte-induced maturation protein 1 homolog)
- ins-1 (Insulin-like peptide INSL5)
- ins-33 (INSulin related)
- daf-16 (Forkhead box protein O)
- pek-1 (Eukaryotic translation initiation factor 2-alpha kinase pek-1)
- kin-29 (Serine/threonine-protein kinase kin-29)
- srbc-66 (Serpentine Receptor, class BC (Class B-like))
- ins-6 (putative insulin-like peptide beta-type 5)
- daf-5 (Ski protein homolog)
- daf-8 (Smad protein daf-8)
- nhr-8 (Nuclear hormone receptor family member nhr-8)
- daf-41 (Co-chaperone protein daf-41)
- str-2 (Serpentine receptor class r-10)
- pdfr-1 (Calcitonin receptor-like protein 1)
- hsd-1 (3beta-hydroxysteroid dehydrogenase/Delta(5)-Delta(4) isomerase 1)
- dhs-28 (Ketoreductase domain-containing protein)
- lin-12 (lin-12/Notch intracellular domain)
- ser-5 (G-protein coupled receptors family 1 profile domain-containing protein)
- daf-28 (uncharacterized protein)
- atgl-1 (PNPLA domain-containing protein;Patatin-like phospholipase domain-containing protein atgl-1)
- che-3 (Cytoplasmic dynein 2 heavy chain 1)
- daf-12 (Nuclear hormone receptor HR3;Nuclear hormone receptor family member daf-12)
- aak-2 (5'-AMP-activated protein kinase catalytic subunit alpha-2)
- daf-6 (SSD domain-containing protein)
- lag-2 (Protein lag-2)
- pdhk-2 (putative)
- lin-42 (PAS domain-containing protein;Period protein homolog lin-42)
- osm-3 (Osmotic avoidance abnormal protein 3)
- mef-2 (MEF2 transcription factor homolog)
- hsf-1 (Heat shock transcription factor hsf-1)
- daf-9 (3-ketosteroid oxygenase;Cytochrome P450)
- srd-1 (Serpentine receptor class delta-1)
- scd-1 (Suppressor of Constitutive Dauer formation)
- daf-18 (Phosphatidylinositol 3,4,5-trisphosphate 3-phosphatase and dual-specificity protein phosphatase daf-18)
- pha-4 (Defective pharyngeal development protein 4)
- dhs-16 (3beta-hydroxysteroid dehydrogenase dhs-16)
- sbt-1 (Neuroendocrine protein 7B2)
- scd-2 (ALK tyrosine kinase receptor homolog scd-2)

Gene list: dauer entry (GO:0043053)
